# 19377508-SuppTable1

Organism: Homo sapiens
Source: Harmonizome dataset GeneSigDB Published Gene Signatures
Set type: PubMedID
Association: gene-PubMedID associations by PubMedID of publication reporting gene signature
Measurement: association by data aggregation

Genes (715):
SAFB2, CD69, TEAD4, MAP6, AICDA, DMD, LFNG, CDH19, PATJ, PDCD4, FSD2, SORCS3, WT1, PLCB1, PARP15, CDC42EP3, ACP6, TULP2, BSPRY, NAP1L5, JCHAIN, WHRN, NPAS3, RTN1, MRAS,
BCL2, NPR3, KCNJ1, CDKN1C, DPEP2, EPB41L4B, CBS, LAMC3, ROR2, CYP2E1, PRKCE, SPAG16, GDAP1L1, NEBL, CXCR4, RHOU, IL10, LAIR2, SIGLEC17P, RAPGEF2, IL18, KLF6, KCNN2, TNNI2, INPP4B,
EPB41L1, FYB1, COLEC11, ABCA5, CD6, ALPK2, CPNE8, PBX4, SOCS2, PEBP4, BMX, IGSF11, FAF1, ARHGEF4, BACH2, BCAS1, CREB3L1, PTPN14, RDX, TLR4, ITPR1, MARCKS, CXCL11, LMLN, HCK,
CXCL10, ATP1A4, VCX2, BACE2, NFKBIZ, ALDH1A1, GNG8, JAK1, FOXD2, CDH9, IGF1R, ITGAX, EP400, PAGE5, ADGRG1, NOL4L, IFNGR1, FMN1, SPARCL1, KLF7, BCAN, C9orf57, ID1, TRAF1, KCNN4,
MYO1B, ZNF438, MICA, TALDO1, GRIK2, FGFR1, SLN, FBXO4, NOX3, HEBP1, SYT13, ST8SIA6, POU2AF1, TMOD1, PLAC8, MELTF, GNAQ, VDR, IRS2, KIRREL2, PPM1H, FEZ1, GPSM1, MPDZ, LINC00589,
IKZF2, BCAR3, TEAD2, SGCE, CLEC2D, MDH1B, SMAD1, PPARGC1A, CNR2, ANTXR2, GRIN2C, TUBB3, HNRNPLL, MYLK, BDNF, LIPF, CTNND1, TNFSF8, ERBB2, TNFRSF4, CYCS, ZNF563, CA2, RNASE6, KLHDC1,
NELL2, ATF3, PRRT3, ADGRE1, HACD2, RHEX, ZNF350, LARGE2, SERPINB10, ADAMTS6, MLC1, SIRPA, P2RX7, CCL18, CRB1, KCNS3, LYST, NEIL2, COL4A4, MIX23, VCX, ATP5PF, MAT1A, TESMIN, NRAP,
CASP4, TBC1D8, HIP1, TAL2, PRPH, SELENOP, COL13A1, COL4A3, LGR4, SLITRK6, NXN, RNF149, CCL17, TIMP1, MLPH, COL2A1, IFITM1, RXRA, MARCO, MSLN, ITGA6, SELL, RBM20, CNTN4, NUCB2,
KCNMB1, FCER2, ADAMDEC1, TFEC, PREX1, STRA6, RNF141, BTNL8, LRRTM4, STYXL2, ZBTB10, SWAP70, TMEM100, CD1A, GUCY1A1, CDH3, GRP, LEMD1, SMPD3, GHRHR, HBG1, EPS8, HIPK3, LAMP3, INHBE,
MC4R, RHOF, TRIP10, MSR1, SYNPO, FGD2, MUC19, MME, ZC3H12C, RNF150, SCN11A, HTR2B, CETP, LHX2, MAPK10, MYB, PTGIR, TAS2R60, TENT5C, APOLD1, NRG4, CFLAR, DUSP16, NKD2, LAPTM4B,
NTRK3, HRK, IGLL1, ARL13B, RGS9, OLR1, TES, OLFML2A, ZNF222, LPP, TNFRSF8, PTPN3, SLC28A3, MANSC1, RAVER2, MYO7A, ABCA8, BRD1, IFITM2, PI15, GPR158, PROCR, LAPTM5, TBC1D16, CD244,
TNFRSF11A, UEVLD, TCL1A, ADGRE5, SBF2, AQP11, BCL2A1, PTGER4, FBXL14, ZNRF3, CASP5, RASAL2, DUSP22, MEIS1, NREP, ATP11A, IL19, CD83, SLC25A30, KBTBD3, HCAR3, CALCRL, MYRIP, H3C8, PHACTR1,
CHCHD6, PROX1, TNFAIP2, ADGRE2, SNRK, CTNNA3, LRRIQ1, SCN3A, ADM, ROBO1, LAIR1, TMEM132B, LRTM2, GNA15, IQSEC1, ITGAL, NCAM2, HEY1, LITAF, IL4I1, SLC6A12, NMU, ITGB7, GUCY2C, ENTPD1,
SERPINI2, HCAR2, BRI3BP, NRTN, PIP5K1B, TPCN2, PTCRA, ATP10A, AEBP1, ADAM28, SERTAD4, MYADM, MMP9, KIF26B, PLEKHA6, TMEM40, HMOX1, ESR1, IGKC, KLHL14, MPHOSPH6, MGP, MISP, PAPSS2, ITPKA,
TANC2, FBXL7, DEAF1, HOXA7, ACKR3, PTCHD1, GLT8D2, ITSN2, CLIC2, ACSBG2, ZNF575, GPR19, EBI3, CCL3, GFRA1, ME3, AZGP1, COL23A1, SLC12A7, GPR141, CLTRN, EPHA4, CEACAM1, ATXN7L1, PTGS1,
OMG, DLG2, RASSF4, SLC39A9, COL20A1, BMI1, SGPP2, SCHIP1, STAG3, CD3D, CCL22, COL16A1, MIR1915HG, LIPC, RPLP2, MNDA, ASMT, CD38, KLHL3, DEXI, POPDC3, PTPRT, TMED6, BATF, GPR155,
GUCY1B1, IL32, TNFSF4, CYP2C9, SLC18B1, C11orf21, CALML6, ZPBP, DPYSL4, TPD52L1, ATCAY, FBLN1, NAV2, ZPBP2, COL1A1, SYT4, PCDH9, CDH22, COL27A1, TLL1, SMOX, GJB7, DKK2, DYNC2H1, SUCNR1,
AGPAT4, FRK, KHDRBS3, HSPA1A, FJX1, RUBCNL, BDKRB2, CAVIN2, PKIA, CD72, ZBED2, CAMK4, PLEKHA5, SLC4A4, CD302, HES1, DEPP1, VEGFD, IGHG1, PDE11A, SPOCK2, RIF1, SLAMF1, ABCA3, BMAL1,
SPIC, CCDC85A, PGLYRP4, PCDH11Y, MRPS27, OTOA, LAMB3, P4HA2, CDKN1A, RRAGD, LILRB2, CAPS2, TF, KREMEN1, AMPD3, TGIF2LY, MMP19, BCL2L1, TNNT1, MAZ, PTPRN2, PPARG, CYP19A1, CHL1, HBA2,
TIMD4, IL6ST, FSTL5, PPP1R14A, CCM2L, CX3CL1, TPM2, RDH12, DOCK3, LSAMP, TMCC2, CTNND2, MAGI3, NPR1, AQP1, DENND2D, CFH, SSBP2, KLHL1, PDE4D, AKAP5, NAV3, EVI2B, ALDH1A3, KCNQ2,
EVA1C, CYP1A1, SLC12A3, ARPP21, PTPRC, CHI3L2, GNB3, IL22RA1, WNT10B, RNF125, LAMA4, LAD1, MOCOS, NLGN1, PURG, RIN3, FXYD2, KCNMA1, ATP6V1C2, TBC1D4, CCL25, PLXNC1, TAT, HSPA5, CHST2,
SECTM1, SLC16A4, MCC, DNM3, CD1C, DMGDH, TYROBP, ABCC8, ADTRP, TRPC1, LSP1, FPR1, RGS18, ZHX2, IGFBPL1, DCN, PIP, CD96, PPP1R16B, ENAH, SNED1, TAFA2, MAPDA, EPB41L4A, MFAP5,
WDR35, PPFIA2, SERPINA11, SNTB1, SLC24A4, CFAP61, CD109, PDCL2, RBM11, SLC22A4, STAT4, NTNG1, CCDC197, SLC18A1, MS4A4A, RAPGEF4, TNNI1, NR2F1, CACNA2D4, SERPINF1, YPEL4, SIM1, CXCL13, CD274, JAM2,
EFEMP1, AP2A2, PNOC, TRIM9, ATP6V1G3, SSPN, WDR17, CX3CR1, CCR7, LRCH2, PCOLCE2, IL6, BTBD3, CD44, SLC24A3, HIPK2, SERTAD4-AS1, PPIL6, FNDC1, GAB2, PDGFD, RIMS2, SEMA3A, CHFR, ZNF77,
SLCO2B1, LY75, IL7, DPYD, JAML, XCL1, MYH10, DLK1, PDE4DIP, FKBP9, SLC6A13, DUSP5, HOXB6, SNAI2, EVI2A, AMMECR1, RFFL, TBXAS1, FCGBP, LCP2, ABTB2, MTSS1, GRID1, POLR3E, ZNF382,
NFAM1, AP3D1, HECW2, ZDHHC14, REL, PPFIBP2, PLAT, ACTG2, HBA1, ABI3BP, DHRS9, GPD2, SIRT3, SERPINE2, GPD1, PLA1A, TNFSF11, SPAG6, TCF7L2, ELOVL3, BANK1, PROS1, TDH, PIK3CG, CD151,
PITPNM2, STXBP6, CSRP2, HSPA4L, APCDD1, PBX1, DNAH8, SCN9A, RPS6KA2, VCAM1, PYGL, BOLA1, ARMC12, MATN1, SLC2A12, KCNIP2, CD58, CKM, TUBAL3, PIPOX, IMPG1, PRRG4, BDKRB1, STS, GPC4,
CD1D, EPHB3, ROBO2, MAL, ULK2, CCDC7, SHANK2, GRM8, MAP2K6, THRSP, ID4, SIRPG, GADD45B, C17orf67, CD3G, RAB11FIP2, CNR1, ACTL8, ARID5B, PLA2G4C, UPB1, HGS, IRF4, DPF3, NMT2,
MYH8, S100A14, FBXO30, PTPRG, MUCL3, ZBTB32, LOXL4, KLF2, PLD1, PFN2, NHSL3, EFNB2, LUM, AGR2, VCX3A

Study: PMID:19377508
Link: http://genesigdb.org/genesigdb/signaturedetail.jsp?signatureId=19377508-SuppTable1
